Organism: Homo sapiens
Source: Harmonizome dataset HMDB Metabolites of Enzymes
Set type: metabolite
Association: protein-metabolite associations by manual literature curation
Measurement: association by literature curation

Genes (34):
- LIPA (lipase A, lysosomal acid type)
- LPL (lipoprotein lipase)
- PLB1 (phospholipase B1)
- MOGAT1 (monoacylglycerol O-acyltransferase 1)
- APOA4 (apolipoprotein A4)
- PNLIPRP1 (pancreatic lipase related protein 1)
- PNLIP (pancreatic lipase)
- PNLIPRP2 (pancreatic lipase related protein 2 (gene/pseudogene))
- APOA1 (apolipoprotein A1)
- APOE (apolipoprotein E)
- PNPLA4 (patatin like domain 4, phospholipase and triacylglycerol lipase)
- PNPLA3 (patatin like domain 3, 1-acylglycerol-3-phosphate O-acyltransferase)
- DGAT2 (diacylglycerol O-acyltransferase 2)
- LIPF (lipase F, gastric type)
- LIPC (lipase C, hepatic type)
- MTTP (microsomal triglyceride transfer protein)
- CD36 (CD36 molecule (CD36 blood group))
- CPT2 (carnitine palmitoyltransferase 2)
- CETP (cholesteryl ester transfer protein)
- LIPE (lipase E, hormone sensitive type)
- CPT1A (carnitine palmitoyltransferase 1A)
- APOA5 (apolipoprotein A5)
- CPT1B (carnitine palmitoyltransferase 1B)
- MOGAT2 (monoacylglycerol O-acyltransferase 2)
- CEL (carboxyl ester lipase)
- MOGAT3 (monoacylglycerol O-acyltransferase 3)
- P4HB (prolyl 4-hydroxylase subunit beta)
- CES1 (carboxylesterase 1)
- APOB (apolipoprotein B)
- DGAT1 (diacylglycerol O-acyltransferase 1)
- SLC27A1 (solute carrier family 27 member 1)
- MGLL (monoglyceride lipase)
- LIPG (lipase G, endothelial type)
- APOC3 (apolipoprotein C3)

Gene set: TG(20:1(11Z)/18:0/20:5(5Z,8Z,11Z,14Z,17Z))
Link: http://www.hmdb.ca/metabolites/HMDB50372
